Organism: Schizosaccharomyces pombe
Source: PomBase single-locus phenotype annotations

Genes whose perturbation gives this phenotype (1):
- cut14 (condensin complex SMC subunit Smc2): cut14-Y1 (amino_acid_mutation, Not assayed or wild type, Other) PMID:22645654

Further genes annotated to more specific terms (2):
pfh1, rad52

Phenotype: abnormal DNA/DNA annealing activity
A molecular function phenotype in which the observed rate of DNA/DNA annealing activity is abnormal.
Identifier: FYPO:0005438
Parent terms: is a abnormal catalytic activity; is a binding phenotype
Child terms with annotated genes: decreased DNA/DNA annealing activity (2); increased DNA/DNA annealing activity (1)
